Term: heart
Species: Rattus norvegicus
Database: TISSUES (Jensen lab), knowledge channel; confidence from 1 to 5
Description: 1: A hollow muscular organ of vertebrate animals that by its rhythmic contraction acts as a force pump maintaining the circulation of the blood. 2: A structure in an invertebrate animal functionally analogous to the vertebrate heart.
Identifier: BTO:0000562
Parent terms: part of cardiovascular system
Child terms with annotated genes: cardiac muscle (5); heart ventricle (1); atrium (3); endothelial cell (3)
Aspect: BrendaTissueOBO

Genes annotated directly: confidence 4, UniProtKB-RC (359):
Pde4b, Plce1, Trmu, Selenop, Rab31, Hspbp1, Paics, Ampd3, Ppat, Kcnj5, Anp32b, Rpl37, Bcam, Trmt10c, Tceanc2, Mcrip1, Ruvbl1, Cox6a2, Maf1, Babam1, Atp5f1d, Erbb4, Rab11a, Mppe1, Aldh9a1,
Hcn2, Txnip, Slc8a1, Strap, Scn5a, Vapa, Zranb2, Frmd8, Naa60, Pdlim3, Vapb, Iws1, Depp1, Alkbh3, Hpdl, Steap3, Dcaf11, Cyb5b, Eno1, Plag1, Gfpt2, Stau2, Fstl1, Hsp90aa1, Zup1,
Ckb, Mims1, Cdip1, Gucy1b1, Fdft1, Qdpr, Ino80c, Hspa13, S100b, Lif, Myl2, Gkap1, Thra, Tmem150a, Atp2a2, Anxa3, Ppp1r14c, Marchf3, Casp3, Ggt5, Slc66a1, Trpc3, Slc52a2, Ldhb, Atg9a,
Snx24, Prps1, Bgn, Wdr1, Magee1, Cwc27, Rsrp1, Polr2f, Amz2, Nup58, Ampd1, Eci2, Trim54, Cav3, Maea, Sostdc1, Casq2, Ubqln1, Bfar, Reep5, Lias, Med20, Nudt9, Cdk4, Ucp3,
Itm2b, Mtfr1l, Vegfb, Cpt1b, Mfge8, Dcn, Pdp1, Prdx5, Mb, Klhdc8b, Ppp2cb, Pea15, Nceh1, Agpat4, Ecm1, Wrap53, Gata2, Rpl37l1, Lpl, Kcne1, Bckdk, Slc2a4, Gnrh1, Fip1l1, Tent2,
Pitpna, Zfp513, Pla2g5, Mrpl38, Ivd, Herc4, Ccng1, Pdhb, Pgf, Lzic, Clpx, Cd151-2, C1qtnf1, Hibch, Crnkl1, Trim55, Saxo6, Sdf4, Abcb6, Insig2, Anp32e, Hcn4, Rcn3, Tmem138, Slc25a34,
Fkbp1a, Tpbg, Ppp1ca, Slc20a2, Ube2g1, Hspd1, Pdk2, Nampt, Tmem39a, Chst15, Fibin, Eif4a2, Eif2b5, Ppif, Ube2d3, Bpnt1, Ypel4, Ncdn, Zbtb8a, Ybx1, Ecsit, Cpt1a, Gfm1, Wbp11-2, Mrpl11,
Numbl, Mesd, Uxs1, Dbnl, Cdc42ep2, Mmp14, Galk2, Pja2, Nde1, Penk, Myh7, LOC108348326, Usp2, Prdm2, Rgs3, Ncbp2, Mapre1, Rcan1, Coro6, Armcx3, Esrrb, Gypc, Masp1, Fgf16, Cuedc2,
Degs1, Gyg1, Yipf5, Vdac1, Tlcd1, Ltap1, Crls1, Eno3, Hps6, Pigl, Vdac3, Myl3, Pafah1b1, Tfb2m, Fxyd1, Mtpn, Ciapin1, Etf1, Pdss2, Cryab, Plbd1, Wbp11, Them6, Mrpl37, Cox7a2,
Map1lc3b, Loxl2, Spats2l, Abhd17a, Esrra, Bloc1s5, Tuba4a, Sumo3, Dlst, Tp53, Nkx2-5, Flcn, Cycs-ps9, Sctr, Cirsr, Emc3, Pex14, Adk, Eef1a1, Rap1b, Epdr1, Lypla1, Ebag9, Gmfb, Txnrd2,
Kiaa1191, Ufsp2, Mcam, Mtus1, Vipas39, Emp1, Ndufs4, Pax6, Hspb7, Rcan2, Comt, Map1lc3b2, Ywhah, Cycs, Cd276, Gnb3, Hsp90aa1-ps17, Aqp1, Slc35a4, Kcnip2, Stx7, Aco2, Tfb1m, Ociad1, Aqp7,
Eef1a2, Ppp2ca, Klc4, Pex12, Tssc4, Yipf3, Cdc37l1, Sharpin, Phb2, Rnase4, Tubg1, H2aj, Tcta, Hdgf, Gja1, Txn2, Rnmt, Slx1b, Dnajc8, Adora1, Ndel1, Tigd5, Coq3, Aifm1, Pdp2,
Slc35f6, Fuca1, Gtpbp3, Ndfip1, Myh6, Slc35e4, Cox8b, Phb1, Abra, Adprhl1, Zfp692, Eif2s1, Ghitm, Il11ra1, Ppp1r15a, Pxmp4, Ankrd1, Mapk8, Rad23b, Sbk2, Lmod2, Shisa5, Prelp, Mybphl, Nqo1,
P2ry6, Armc5, Atosb, Slc25a30, Uck2, Spg21, Mterf2, Sod2, Impa2, Haus8l2, Ccdc86, Ccn3, Myadml2, Utp25, Atp1a2, Pomt1, Ppp1r3b, Ube2b, Gmppa, Nptn, Gfra4, Ncald, Mob4, Cep63, Dlat,
Xpo1, Dnajb9, Pigc, Mat2b, Adh4, Copg1, Vps45, Cd151, Slc19a1

Further genes annotated to more specific terms (9):
Nos2, Mybpc3, Sdc1, Stab2, Krt19, Kcna2, Kcnj3, Ece1, Prpf18
